TSPYL2
Homo sapiens, Harmonizome dataset NURSA Protein-Protein Interactions

TSPY-like 2. This gene encodes a member of the testis-specific protein Y-encoded, TSPY-like/SET/nucleosome assembly protein-1 superfamily. The encoded protein is localized to the nucleolus where it functions in chromatin remodeling and as an inhibitor of cell-cycle progression. This protein may play a role in the suppression of tumor growth. [provided by RefSeq, Sep 2009] (NCBI Entrez Gene Database, 64061)

Link: http://www.ncbi.nlm.nih.gov/gene/64061
Set type: interacting protein
Association: protein-protein associations by co-occurrence of proteins in complexes recovered using IP-MS
Measurement: protein complex by immuno-precipitation followed by mass spectrometry

Genes (2):
- ZMYND8 (zinc finger MYND-type containing 8)
- ZNF687 (zinc finger protein 687)
